scaffold protein binding (GO:0097110)
Mus musculus, miEAA, GO Annotations indirect mature

microRNAs (186):
mmu-miR-466m-3p, mmu-miR-1958, mmu-miR-326-3p, mmu-miR-468-3p, mmu-miR-466j, mmu-miR-139-5p, mmu-miR-1195, mmu-miR-466f-5p, mmu-miR-9-5p, mmu-miR-743a-3p, mmu-miR-17-5p, mmu-miR-546, mmu-miR-466q, mmu-miR-297b-3p, mmu-miR-465c-5p, mmu-miR-128-3p, mmu-miR-340-5p, mmu-miR-297b-5p, mmu-miR-19a-3p, mmu-miR-206-3p, mmu-miR-129-2-3p, mmu-miR-7023-3p, mmu-miR-3108-5p, mmu-miR-451a, mmu-miR-3082-5p,
mmu-miR-7018-3p, mmu-miR-181a-5p, mmu-miR-129-5p, mmu-miR-2183, mmu-miR-216b-5p, mmu-miR-466m-5p, mmu-miR-29a-3p, mmu-miR-1929-5p, mmu-miR-1897-5p, mmu-miR-3085-3p, mmu-miR-298-5p, mmu-miR-363-5p, mmu-miR-539-5p, mmu-miR-342-3p, mmu-miR-185-5p, mmu-miR-369-3p, mmu-miR-301b-3p, mmu-miR-133a-3p, mmu-miR-124-5p, mmu-miR-466h-5p, mmu-miR-3093-5p, mmu-miR-669c-3p, mmu-miR-143-3p, mmu-miR-1934-5p, mmu-miR-466d-3p,
mmu-miR-466i-3p, mmu-miR-669k-3p, mmu-miR-1193-3p, mmu-miR-297a-5p, mmu-miR-1192, mmu-miR-7068-3p, mmu-miR-382-5p, mmu-miR-27a-3p, mmu-miR-362-3p, mmu-miR-1199-5p, mmu-miR-3473c, mmu-miR-425-5p, mmu-miR-466i-5p, mmu-miR-466c-3p, mmu-miR-759, mmu-miR-182-5p, mmu-miR-374b-5p, mmu-miR-466b-3p, mmu-miR-466p-3p, mmu-miR-466f-3p, mmu-miR-804, mmu-miR-223-3p, mmu-miR-330-5p, mmu-miR-15a-5p, mmu-miR-882,
mmu-miR-466o-3p, mmu-miR-190a-5p, mmu-miR-199a-3p, mmu-miR-207, mmu-miR-743b-5p, mmu-miR-669c-5p, mmu-miR-27b-3p, mmu-miR-19b-3p, mmu-miR-758-3p, mmu-let-7b-5p, mmu-miR-130b-3p, mmu-miR-339-5p, mmu-miR-669m-5p, mmu-miR-743b-3p, mmu-miR-484, mmu-miR-345-3p, mmu-miR-148b-3p, mmu-miR-703, mmu-miR-296-3p, mmu-miR-467g, mmu-miR-3095-5p, mmu-miR-466d-5p, mmu-miR-216a-5p, mmu-miR-130a-3p, mmu-miR-320-3p,
mmu-miR-29b-3p, mmu-miR-466l-5p, mmu-miR-136-5p, mmu-miR-34a-5p, mmu-miR-669f-3p, mmu-miR-669n, mmu-miR-142a-3p, mmu-miR-883b-5p, mmu-miR-344g-3p, mmu-miR-466p-5p, mmu-miR-124-3p, mmu-miR-26a-5p, mmu-miR-210-3p, mmu-miR-1198-5p, mmu-miR-1187, mmu-miR-466e-3p, mmu-miR-148a-3p, mmu-miR-709, mmu-miR-1b-5p, mmu-miR-34b-5p, mmu-miR-1943-5p, mmu-miR-876-5p, mmu-miR-222-3p, mmu-miR-1896, mmu-miR-465b-5p,
mmu-miR-410-3p, mmu-miR-152-3p, mmu-miR-3471, mmu-miR-365-3p, mmu-miR-881-3p, mmu-miR-495-3p, mmu-miR-665-3p, mmu-miR-466k, mmu-miR-381-3p, mmu-miR-377-3p, mmu-miR-466a-5p, mmu-miR-463-3p, mmu-miR-1894-3p, mmu-miR-669h-3p, mmu-miR-199a-5p, mmu-miR-324-3p, mmu-miR-1843b-5p, mmu-miR-466e-5p, mmu-miR-362-5p, mmu-miR-30e-5p, mmu-miR-329-3p, mmu-miR-3064-5p, mmu-miR-466a-3p, mmu-miR-344e-3p, mmu-miR-224-5p,
mmu-miR-466n-5p, mmu-miR-301a-3p, mmu-miR-1a-3p, mmu-miR-467f, mmu-miR-34a-3p, mmu-miR-1983, mmu-miR-3071-5p, mmu-miR-466f, mmu-miR-539-3p, mmu-miR-434-3p, mmu-miR-465a-5p, mmu-miR-764-3p, mmu-miR-1306-5p, mmu-miR-3099-3p, mmu-miR-3089-5p, mmu-miR-713, mmu-miR-679-5p, mmu-miR-672-3p, mmu-miR-5119, mmu-miR-450b-5p, mmu-miR-297c-5p, mmu-miR-5101, mmu-miR-5116, mmu-miR-7b-5p, mmu-miR-129-1-3p,
mmu-miR-24-3p, mmu-miR-466l-3p, mmu-miR-5135, mmu-miR-344d-3p, mmu-miR-511-3p, mmu-miR-412-3p, mmu-miR-760-5p, mmu-miR-29c-3p, mmu-miR-3473a, mmu-miR-706, mmu-miR-149-5p
